Gene signatures from one study
Organism: Mus musculus
Source: MSigDB 2026.2.Mm, chemical and genetic perturbations
Publication: Teramoto H et al., PMID 15516973

Activated forms of Ras family members are prevalent in many cancers where Ras mutants transduce signals essential for transformation, angiogenesis, invasion and metastasis. As a cancer progression model, we used NIH3T3 cells to explore the mechanism of Ras-induced tumorigenesis. Ras family mutants H-RasV12 and Rit79L strongly induced foci formation, while Rho family mutants RhoA-QL, Rac1-QL and Cdc42-QL were less effective. A comparison of downstream transcriptional targets of Ras and Rho family members using a 26 383 element cDNA microarray revealed that the osteopontin (OPN) gene exhibited the best correlation between magnitude of gene expression change and level of foci formation (r=0.96, P<0.001). In association with H-RasV12- and Rit79L-mediated transformation, foci secreted OPN protein and upregulated the OPN receptor CD44, suggesting the novel initiation of an aberrant OPN-CD44-Rac autocrine pathway. In support of this were the following observations. First, RGD-deficient OPN protein-binding activity was present in H-RasV12-transformed cells but not in control cells, and binding activity was inhibited by the CD44 blocking antibody. Second, foci formation, cell invasion and Rac activity were induced by H-RasV12 and inhibited by the CD44 blocking antibody. Third, foci formation by H-RasV12 was substantially reduced by a short interfering RNA (siRNA) specifically targeting OPN expression for knockdown. Fourth, H-RasV12-mediated transformation was not blocked by the GRGDS peptide, suggesting that OPN effects were not mediated by the integrins. Lastly, OPN knockdown affected the downstream expression of 160 '2nd tier' genes, and at least a subset of these genes appears to be involved in transformation. Indeed, four genes were selected for knockdown, each resulting in a disruption of foci formation and/or invasion. These results underscore the role of aberrant autocrine signaling and transcriptional networking during tumorigenesis.

TERAMOTO_OPN_TARGETS_CLUSTER_1
Cluster 1: genes whose up-regulation peaked one day after knockdown of OPN by RNAi in the NIH3T3 cells (fibroblasts) transformed by activated HRAS. Source: Suppl. Data: Cluster 1.
15 genes: Gfod2, Bnip3, Lss, Hmgcr, Insig1, Actl6b, Plcd3, Gsta4, Sc5d, Erbb3, Tfrc, Fmr1nb, Tmem50b, Idh1, Dclk3

TERAMOTO_OPN_TARGETS_CLUSTER_3
Cluster 3: genes whose up-regulation peaked 3 days after knockdown of OPN by RNAi in the NIH3T3 cells (fibroblasts) transformed by activated HRAS. Source: Suppl. Data: Cluster 3.
7 genes: Rbm7, Sec22c, Peg10, Gm42742, Nip7, Tram2, Gpr137c

TERAMOTO_OPN_TARGETS_CLUSTER_4
Cluster 4: genes whose up-regulation peaked 4 days after knockdown of OPN by RNAi in the NIH3T3 cells (fibroblasts) transformed by activated HRAS. Source: Suppl. Data: Cluster 4.
15 genes: Ift70b, Fabp1, Sema6c, Atic, Sugt1, Chek1, Sppl2b, Dgcr6, Hint3, Col3a1, Ttc39b, Ldha, Lrpap1, Pmepa1, S100a4

TERAMOTO_OPN_TARGETS_CLUSTER_5
Cluster 5: genes whose up-regulation peaked 5 days after knockdown of OPN by RNAi in the NIH3T3 cells (fibroblasts) transformed by activated HRAS. Source: Suppl. Data: Cluster 5.
9 genes: B3galnt2, E330037G11Rik, Gigyf2, Gon4l, Ildr2, Sft2d3, Snhg12, Stab1, Washc3

TERAMOTO_OPN_TARGETS_CLUSTER_6
Cluster 6: genes exhibiting prolonged up-regulation (>72 h) after knockdown of OPN by RNAi in the NIH3T3 cells (fibroblasts) transformed by activated HRAS. Source: Suppl. Data: Cluster 6.
26 genes: Olfml3, Rita1, Tmem107, Tspan9, Pdgfrb, Acacb, Gfus, Slit1, Elmo2, Serpinf1, Psme1, Sparcl1, Bloc1s1, Zdhhc2, Actn4, Dand5, Ndrg2, Soat1, Ppp5c, Adamts7, Ccdc3, Mmp7, Apod, Pih1d1, Ccdc80, Kctd20

TERAMOTO_OPN_TARGETS_CLUSTER_7
Cluster 7: genes down-regulated early (within 24 h) after knockdown of OPN by RNAi in the NIH3T3 cells (fibroblasts) transformed by activated HRAS. Source: Suppl. Data: Cluster 7.
20 genes: Cth, Gpt2, Man2c1os, Mettl2, Mthfd2, Nfatc1, Nr1i3, Pde3b, Phgdh, Ppp1r15a, Psph, Rapgef6, Rrbp1, S100a6, Slc4a10, Spp1, Tfap2a, Ube2d-ps, Ugdh, Wars1

TERAMOTO_OPN_TARGETS_CLUSTER_8
Cluster 8: genes showing sustained pattern of down-regulation after knockdown of OPN by RNAi in the NIH3T3 cells (fibroblasts) transformed by activated HRAS. Source: Suppl. Data: Cluster 8.
8 genes: Homer2, Nrcam, Spp1, Nrgn, Serpini1, Mapt, 4933427D14Rik, P2rx3
